# PMC9723240-Table7.XLSX-Up-regulated 421-Gene Name

Organism: Homo sapiens
Source: Enrichr library Rummagene signatures
Set type: gene sets mined from supplementary tables of open-access papers
Resource: https://rummagene.com/

Labelled up (135):
ABCA9 ADARB1 AK9 ALCAM ANKRD37 ANO2 APOB ATP6V1B2 ATXN7L2 B3GAT1 BAG4 BTBD8 CACNA1G CAPNS1 CCDC196 CD14 CD274 CD6 CEP128 CILP CNTN5 CUL9 DCAF12 DSCAML1 EIPR1
EPX ERO1A EVPL FAAP24 FANCA FIGNL1 FKBP9 FOXC1 FOXD4 FOXD4L1 FOXD4L3 FOXD4L4 FOXD4L5 FOXD4L6 GALNT1 GLI1 GLMP GOSR1 GPR20 GRIN1 GRM6 GSG1L2 HSP90B1 HSP90B2P IGSF10
KAT2A KRT85 LAMA5 LAMC1 LAMP1 LDLRAD4 LGALS3BP LGI2 LPAR4 LRRC40 MACF1 MAEL MAST2 MEX3A MPL MTMR2 MTPAP MUC15 MUC20 MYO16 NCOA3 NEURL4 NHS NPC1 NPTN
NUDT22 PABPC4L PARP6 PCDHA6 PCDHA8 PKD1L1 PLD1 PLEC PLEKHA4 PLOD1 POLR3B PTGR3 PTK7 PTPRB PTPRH RALGAPB RASAL1 RBM12 RGMB RNF146 RNGTT SAXO1 SEMA6A SERPINB12 SLC36A2
SLC9A4 SMG9 SMIM33 SPAG17 SPTLC3 SSH3 SSR2 STT3A SULT1A1 SULT1A2 SULT1A3 SULT1A4 TAGAP TASOR2 TF THBS1 TMEM126A TMEM63B TMEM94 TMUB2 TNRC6B TSR1 TTN UBR4 UMOD
VCAM1 VIP VTN WDR76 WIPF1 XPR1 YLPM1 YOD1 ZFR ZNF274

Study: PMC9723240
